purine nucleotide biosynthetic process
Xenopus laevis, Gene Ontology annotations

The chemical reactions and pathways resulting in the formation of a purine nucleotide, a compound consisting of nucleoside (a purine base linked to a deoxyribose or ribose sugar) esterified with a phosphate group at either the 3' or 5'-hydroxyl group of the sugar.

Identifier: GO:0006164
Synonyms: purine nucleotide anabolism; purine nucleotide biosynthesis; purine nucleotide formation; purine nucleotide synthesis
Parent terms: is a purine nucleotide metabolic process; is a nucleotide biosynthetic process; is a purine-containing compound biosynthetic process
Child terms with annotated genes: NADP+ biosynthetic process (2); purine ribonucleotide biosynthetic process (82); NAD+ biosynthetic process (10); purine nucleotide salvage (8)
Aspect: biological process
Evidence codes: IEA electronic annotation; ISS sequence or structural similarity

Genes annotated directly (1):
- prps2.L (phosphoribosyl pyrophosphate synthetase 2 L homeolog): acts upstream of or within, ISS

Genes annotated directly: acts upstream of or within, IEA (13):
mthfd1.L, paics.S, impdh2.S, impdh1.L, impdh2.L, adss1.L, atic.S, atic.L, paics.L, adss1.S, gmps.S, gmps.L, adss2.L

Further genes annotated to more specific terms (82):
- adcy1.L (adenylate cyclase 1 (brain) L homeolog)
- adcy3.L (adenylate cyclase 3 L homeolog)
- adcy4.L (adenylate cyclase 4 L homeolog)
- adcy5.S (adenylate cyclase 5 S homeolog)
- adcy6.L (adenylate cyclase 6 L homeolog)
- adcy6.S (adenylate cyclase 6 S homeolog)
- adcy7.L (adenylate cyclase 7 L homeolog)
- adcy8.L (adenylate cyclase 8 (brain) L homeolog)
- adcy8.S (adenylate cyclase 8 (brain) S homeolog)
- adcy9.L (adenylate cyclase 9 L homeolog)
- adk.S (adenosine kinase S homeolog)
- adsl.L (adenylosuccinate lyase L homeolog)
- afmid.L (arylformamidase L homeolog)
- ak1.L (adenylate kinase 1 L homeolog)
- ak1.S (adenylate kinase 1 S homeolog)
- ak2.L (adenylate kinase 2 L homeolog)
- ak2.S (adenylate kinase 2 S homeolog)
- ak3.L (adenylate kinase 3 L homeolog)
- ak3.S (adenylate kinase 3 S homeolog)
- ak4.L (adenylate kinase 4 L homeolog)
- ak4.S (adenylate kinase 4 S homeolog)
- ampd1.L (adenosine monophosphate deaminase 1 L homeolog)
- ampd1.S (adenosine monophosphate deaminase 1 S homeolog)
- ampd2.S (adenosine monophosphate deaminase 2 S homeolog)
- ampd3.S (adenosine monophosphate deaminase 3 S homeolog)
- aprt.L (adenine phosphoribosyltransferase L homeolog)
- aspdh.S (aspartate dehydrogenase domain containing S homeolog)
- atp5f1a.L (ATP synthase F1 subunit alpha L homeolog)
- atp5f1a.S (ATP synthase F1 subunit alpha S homeolog)
- atp5f1b.L (ATP synthase F1 subunit beta L homeolog)
- atp5f1b.S (ATP synthase F1 subunit beta S homeolog)
- atp5f1c.L (ATP synthase F1 subunit gamma L homeolog)
- atp5f1c.S (ATP synthase F1 subunit gamma S homeolog)
- atp5f1d.L (ATP synthase F1 subunit delta L homeolog)
- atp5f1d.S (ATP synthase F1 subunit delta S homeolog)
- atp5mc2.L (ATP synthase membrane subunit c locus 2 L homeolog)
- atp5mc2.S (ATP synthase membrane subunit c locus 2 S homeolog)
- atp5mc3.L (ATP synthase membrane subunit c locus 3 L homeolog)
- atp5mc3.S (ATP synthase membrane subunit c locus 3 S homeolog)
- atp5mg.L (ATP synthase membrane subunit g L homeolog)
- atp5pb.L (ATP synthase peripheral stalk-membrane subunit b L homeolog)
- atp5pb.S (ATP synthase peripheral stalk-membrane subunit b S homeolog)
- atp5pd.L (ATP synthase peripheral stalk subunit d L homeolog)
- atp5pd.S (ATP synthase peripheral stalk subunit d S homeolog)
- atp5pf.L (ATP synthase peripheral stalk subunit F6 L homeolog)
- atp5pf.S (ATP synthase peripheral stalk subunit F6 S homeolog)
- atp5po.L (ATP synthase peripheral stalk subunit OSCP L homeolog)
- atp5po.S (ATP synthase peripheral stalk subunit OSCP S homeolog)
- gart.L (phosphoribosylglycinamide formyltransferase, phosphoribosylglycinamide synthetase, phosphoribosylaminoimidazole synthetase L homeolog)
- gucy1a2.S (guanylate cyclase 1, soluble, alpha 2 S homeolog)
- gucy1b1.S (guanylate cyclase 1 soluble subunit beta 1 S homeolog)
- gucy2d.S (guanylate cyclase 2D, membrane (retina-specific) S homeolog)
- haao.L (3-hydroxyanthranilate 3,4-dioxygenase L homeolog)
- hprt1.L (hypoxanthine phosphoribosyltransferase 1 L homeolog)
- hprt1.S (hypoxanthine phosphoribosyltransferase 1 S homeolog)
- kynu.L (kynureninase L homeolog)
- nadk.L (NAD kinase L homeolog)
- nadk2.S (NAD kinase 2, mitochondrial S homeolog)
- nadsyn1.L (NAD synthetase 1 L homeolog)
- nampt.L (nicotinamide phosphoribosyltransferase L homeolog)
- nampt.S (nicotinamide phosphoribosyltransferase S homeolog)
- naprt.S (nicotinate phosphoribosyltransferase S homeolog)
- nme2.L (NME/NM23 nucleoside diphosphate kinase 2 L homeolog)
- nme2.S (NME/NM23 nucleoside diphosphate kinase 2 S homeolog)
- nme3.L (NME/NM23 nucleoside diphosphate kinase 3 L homeolog)
- nme3.S (NME/NM23 nucleoside diphosphate kinase 3 S homeolog)
- nme4.L (NME/NM23 nucleoside diphosphate kinase 4 L homeolog)
- nme4.S (NME/NM23 nucleoside diphosphate kinase 4 S homeolog)
- nme5.L (NME/NM23 family member 5 L homeolog)
- nme6.L (NME/NM23 nucleoside diphosphate kinase 6 L homeolog)
- nme6.S (NME/NM23 nucleoside diphosphate kinase 6 S homeolog)
- nme7.L (NME/NM23 family member 7 L homeolog)
- nme7.S (NME/NM23 family member 7 S homeolog)
- nme9.L (NME/NM23 family member 9 L homeolog)
- nmnat1.L (nicotinamide nucleotide adenylyltransferase 1 L homeolog)
- paics.2.L (phosphoribosylaminoimidazole carboxylase, phosphoribosylaminoimidazole succinocarboxamide synthetase, gene 2 L homeolog)
- papss1.L (3'-phosphoadenosine 5'-phosphosulfate synthase 1 L homeolog)
- papss2.S (3'-phosphoadenosine 5'-phosphosulfate synthase 2 S homeolog)
- pfas.S (phosphoribosylformylglycinamidine synthase S homeolog)
- ppat.L (phosphoribosyl pyrophosphate amidotransferase L homeolog)
- ppat.S (phosphoribosyl pyrophosphate amidotransferase S homeolog)
- qprt.L (quinolinate phosphoribosyltransferase L homeolog)
